Organism: Canis lupus familiaris
Source: Gene Ontology annotations
Aspect: molecular function
Evidence codes: IBA biological aspect of ancestor; IEA electronic annotation

Genes annotated directly (1):
- COQ5 (coenzyme Q5, methyltransferase): enables, IEA; IBA

GO term: 2-methoxy-6-polyprenyl-1,4-benzoquinol methyltransferase activity
Catalysis of the reaction: a 2-methoxy-6-all-trans-polyprenyl-1,4-benzoquinol + S-adenosyl-L-methionine = a 6-methoxy-3-methyl-2-all-trans-polyprenyl-1,4-benzoquinol + S-adenosyl-L-homocysteine + H+.
Identifier: GO:0008425
Synonyms: 2-polyprenyl-6-methoxy-1,4-benzoquinone methylase activity; 2-polyprenyl-6-methoxy-1,4-benzoquinone methyltransferase activity; coenzyme Q biosynthesis methyltransferase activity; coenzyme Q biosynthetic process methyltransferase activity
Parent terms: is a C-methyltransferase activity
